Regulator (lncRNA or gene): UHRF1 (ubiquitin like with PHD and ring finger domains 1)
Species: Homo sapiens
Database: LncTarD

Negatively regulated targets (1):
- MEG3 (maternally expressed 3): Hepatocellular carcinoma, DNA methylation, cell proliferation(-);prognosis(+); PMID 25641194
